RNA topoisomerase activity
Sus scrofa, Gene Ontology annotations

Catalysis of the transient cleavage and passage of individual RNA strands or double helices through one another, resulting a topological transformation in RNA.

Identifier: GO:0140226
Parent terms: is a nucleic acid conformation isomerase activity; is a catalytic activity, acting on RNA
Aspect: molecular function
Evidence codes: IEA electronic annotation

Genes annotated directly (1):
- TOP3B (DNA topoisomerase III beta): enables, IEA
